Transcription factor: NEUROG2 (neurogenin 2) (part 1 of 4)
Species: Homo sapiens
Database: UniBind robust binding sites
Method: ChIP-seq peaks with a well-placed motif match, within 1000 bases of a transcription start site; from most of the collection's experiments

Genes with a site, most supported first (9295):
TNFRSF18, GNB1, MIR6728, SPSB1, BX323043.1, MTHFR, NPPA, ENSG00000275915, PRDM2, KAZN, HSPB7, MDS2, WDTC1, ENSG00000224311, MTMR9LP, TRIM62, ZNF362, PHC2, AIRIM, MYCL-AS1, RNF11, ENSG00000227644, GLIS1, RNU6-1031P, LRRIQ3,
FPGT, FPGT-TNNI3K, NEXN, RN7SL653P, ENSG00000223896, EVI5, SLC6A17-AS1, SLC16A4, LOC100421116, RN7SL473P, S100A2, MEF2D, NTRK1, TAGLN2, DDR2, RABGAP1L, AL137796.1, ENSG00000229407, AL162431.1, B3GALT2, TNNT2, PPFIA4, BTG2, PLEKHA6, ENSG00000282718,
LOC105372984, MIR5008, ENSG00000274121, ENSG00000289377, LNCATV, AL359764.2, ZBTB18, ENSG00000227953, AL139405.1, MALRD1-AS1, AL359546.1, LOC124906892, ENSG00000237797, ENSG00000288893, DEPP1, AC022387.2, SPOCK2, MIR4676, AC010163.3, ACTA2, ENSG00000280560, ENSG00000270099, LOXL4, DNMBP, SLF2,
AL138762.1, FGF8, ENSG00000166272, NANOS1, LINC03036, RGS10, TACC2, CAVIN3, LINC02709, AMPD3, IRAG1, LOC124902629, ENSG00000289919, LOC124902847, ENSG00000284969, WEE2P1, HNRNPKP3, ALKBH3-AS1, AC087521.3, AC090559.2, SERPING1, LOC105369329, RPLP0P2, MIR7155, GPHA2,
ACTN3, LTO1, ENSG00000279353, TSKU, TSKU-AS1, CCDC89, SYTL2, SMCO4, ENSG00000250519, CEP126, ZC3H12C, LAYN, PHLDB1, AP001977.1, AP002762.3, AP000842.1, AC005845.1, AICDA, AEBP2, ENSG00000255968, FGD4, RNU6-494P, ENSG00000280054, LIMA1, TAMALIN,
AC025259.1, PRR13, ENSG00000257379, CBX5, BLOC1S1, ENSG00000258311, RDH5, SPRYD4, INHBE, ARHGAP9, MARS1, ARHGEF25, LINC03235, LOC101927608, BEST3, MYRFL, E2F7, RNU7-120P, ENSG00000289510, RN7SKP11, RNU4-41P, LINC02453, AC011595.2, CORO1C, SVOP,
ENSG00000279630, AC084876.1, P2RX7, TMEM120B, CDK2AP1, ENSG00000178882, ENSG00000286286, CHCHD2P11, MED4, ENSG00000233672, RNASEH2B, TMTC4, ENSG00000289594, ENSG00000261057, TNFSF13B, ENSG00000233644, ADPRHL1, ANG, RNASE4, ENSG00000259171, NFATC4, ENSG00000258537, CCDC177, ENSG00000258425, ENSG00000258380,
TTC7B-AS1, ASB2, AL137786.3, AL049840.5, MIR4710, OCA2, ENSG00000251161, ZNF106, SHF, GATM, RPS13P8, ENSG00000261823, TRIP4, SLC51B, CILP, MAP2K1, SMAD3, SMAD3-AS1, PPCDC, MAN2C1, ENSG00000260274, AC090607.4, AC021739.2, KIF7, ZNF710,
IDH2, MPG, SSTR5, SSTR5-AS1, BAIAP3, AC027277.2, AC009152.6, ACSM3, IL21R-AS1, ENSG00000290680, ZNF668, AC135050.4, BCKDK, LOC102723323, MMP2, ENSG00000260549, ENSG00000291105, NLRC5, ENSG00000288753, CDH11, AC020978.5, ENSG00000279123, IST1, ENSG00000279681, AC099506.3,
LINC02139, CBFA2T3, ENSG00000205018, ENSG00000261226, ANKRD11, DPEP1, ENSG00000280333, AC090617.1, TMEM95, AC026954.3, ENSG00000288748, ENSG00000288929, CHD3, MAP2K4, RPL21P122, AC104024.3, MFAP4, AC010761.4, ENSG00000264031, MIR365BHG, LASP1, KRTAP1-5, KRTAP2-5P, STAT5A, NAGLU,
ENSG00000266929, ETV4, LOC124904152, GJC1, HIGD1B, ENSG00000262879, ACSF2, WFIKKN2, TMEM100, CUEDC1, CLTC, AC091271.1, ABCA5, MAP2K6, ENSG00000267653, KCNJ2, KCNJ2-AS1, ENSG00000288605, ENSG00000264659, SEPTIN9, AC111182.1, LOC112268198, CYTH1, MIR4739, LINC02078,
EIF4A3, PVALEF, AC145207.7, TGIF1, ENSG00000177337, ENSG00000283084, AC027584.1, NARS1, AC105105.2, MC4R, ZNF407, LOC105372253, DNM2, MIR638, CALR, BRD4, NR2F6, MRPL34, PDE4C, IQCN, ENSG00000259242, GMIP, ENSG00000289378, AC002511.1, PPP1R14A,
LRFN1, DLL3, NUMBL, AC011462.4, NTN5, ENSG00000289950, CLDND2, ENSG00000269403, ZNF160, ENSG00000236008, KCNF1, AC074011.1, RASGRP3, PIRAT1, HNRNPLL, ENSG00000227028, LINC01914, ENSG00000289082, RPL36AP14, RHOQ-AS1, Y_RNA, ATOH8, FHL2, RNA5SP103, MED15P5,
GPR39, LINC01931, AC008063.2, ENSG00000236107, SCN7A, ENSG00000232555, CHRNA1, ENSG00000234663, NEUROD1, CERKL, AKAP19, AC004464.1, ENSG00000284084, ENSG00000290905, CDK15, DNAJB2, SPEG, CUL3, AC062015.1, CHRND, CHRNG, LOC105373973, SNPH, ENSG00000241690, C20orf141,
BFSP1, RNU6-1257P, HM13-AS1, CBFA2T2, RNU4-40P, AL035420.1, AL035420.3, TNNC2, SLC35H1, LOC124904917, RIPOR3, RIPOR3-AS1, ENSG00000215440, ENSG00000233838, MIR647, AF127577.3, MIR99AHG, AP001172.2, AP000290.1, AP000317.1, HSF2BP, RRP1B, PDXK, ADA2, SLC25A18,
MIR648, COMT, MIR1286, P2RX6, ENSG00000284130, PPM1F, ENSG00000224086, IGLVI-63, SUSD2, BCRP3, ENSG00000284233, LOC105372980, ENSG00000289489, LIMK2, Z82215.1, AL021707.3, AL021707.5, SYNGR1, TEF, NDUFA6, NDUFA6-DT, AL021878.2, PRR5, PRR5-ARHGAP8, MIR1249,
LOC124906209, ENSG00000227110, AC022001.3, RPL31P18, SLC22A13, INKA1, PCBP4, ENSG00000243696, MUSTN1, RPS8P5, MIR1284, LINC00877, PDZRN3-AS1, SEMA5B, LINC02614, TM4SF1, TM4SF1-AS1, AC117394.2, ENSG00000289885, RSRC1, PDCD10, SERPINI1, ENSG00000206120, LOC105374235, MAP3K13,
XXYLT1, RNF212-DT, SPON2, AFAP1, SMIM14, SMIM14-DT, ANTXR2, PRDM8, PKD2, GPRIN3, ANK2, AC133530.1, ENSG00000289243, LOC105377451, LOC124900931, LINC02112, EGFLAM, AC104119.1, TILRLS, ENSG00000250330, ENSG00000248192, RHOBTB3, AC008840.1, ENSG00000224032, AC113398.2,
ENSG00000248752, ENSG00000197536, ENSG00000283782, LINC02863, SHROOM1, TGFBI, ENSG00000277859, GPR151, NDST1, LINC01484, AL392183.1, SERPINB1, RNU6-1114P, DDR1, ENSG00000222895, LY6G6D, IP6K3, ENSG00000223946, EFHC1, DST, MIR30A, BACH2, ENSG00000260271, ENSG00000228624, KIAA0408,
LINC01013, ENSG00000280155, AL023284.4, OLIG3, AL138916.1, CNKSR3, LOC101928868, ENSG00000288520, ENSG00000218757, AL391863.2, AL590286.2, CYP2W1, TMEM184A, ENSG00000288792, LOC100421336, TRGV7, GLI3, ENSG00000239556, ZP3, MAGI2, ENSG00000231170, TECPR1, PCOLCE, FOXP2, ENSG00000243243,
MIR96, MIR183, ENSG00000188707, PRKAG2, AC023403.1, LOXL2-AS1, LOC105379327, LOC105379388, ENSG00000279881, CHD7, AC022182.1, AC111149.1, LY96, AC022778.1, RUNX1T1, DCSTAMP, ENSG00000229140, TMEM71, PLEC, ENSG00000224092, KDM4C, ACER2, AL391834.3, ANKRD18B, GBA2,
OR13E1P, ENSG00000290538, RNU6-765P, ENSG00000184523, AL512625.2, ENSG00000237072, GAS1, MIR4289, NINJ1, ENSG00000235494, LOC124902232, CT70, ENSG00000234323, ENSG00000234692, AL137024.1, ANGPTL2, NIBAN2, STXBP1, PHYHD1, AL158207.2, PLPP7, ADAMTSL2, LINC02846, CDKL5, SLC16A2,
SH3BGRL, HMGN5, ZNF185, ACOT7, TMEM51, TMEM51-AS1, CLIC4, MIR6732, MIR4711, TTLL7, CDC14A, PRMT6, ENSG00000270780, MRPL9, OAZ3, MIR9-1HG, UCK2, SLC19A2, Z99572.1, ABL2, ENSG00000226570, COLGALT2, RGS2, PTPRVP, ENSG00000288925,
ENSG00000203706, HHAT, TRAF5, AL606468.1, DUSP10, ENSG00000238042, ACTA1, AGT, LYST, RPS11P2, ENSG00000289055, ENSG00000242147, ENSG00000225112, CDNF, HSPA14, MSANTD7, STAM, STAM-DT, AL513128.3, ANKRD26, RAB18, SVIL, CSGALNACT2, CSGALNACT2-DT, ENSG00000254929,
ASAH2B, AL589794.2, ZCCHC24, ENSG00000221042, ENTPD1, MMS19, LZTS2, ADRB1, MIR4681, INSYN2A, CD81, CD81-AS1, AC124798.1, RCN1, ABTB2, ENSG00000280321, ZP1, VWCE, LRRC10B, MIR4488, LRRN4CL, RCOR2, LOC100132078, NNMT, ENSG00000280143,
TMEM25, TTC36-AS1, ARCN1, ENSG00000255239, GRAMD1B, HEPN1, LINC02731, LRTM2, AC005293.1, NTF3, CAPRIN2, LINC00941, AC010198.1, ABCD2, CD63, RASSF3, DYRK2, NAP1L1, ENSG00000286021, HCFC2, GLT8D2, ENSG00000277715, PPP1CC, PLBD2, ENSG00000279650,
FBRSL1, IL17D, AL161772.1, SPATA13, ENSG00000234535, PROSER1, NHLRC3, WBP4, ENSG00000225263, ENSG00000186369, AL390816.2, SPTB, ENSG00000289180, DCAF5, ENSG00000258301, ENSG00000201384, CCDC85C, ENSG00000246451, AKT1, ENSG00000243094, THBS1, RNU6-188P, ENSG00000259433, FBN1, FBN1-DT,
GABPB1-IT1, AC023906.2, ATOSA, PRTG, AC025271.4, ENSG00000273721, ENSG00000259370, PKM, SNX33, SH2D7, ZNF592, MIR548AP, ISG20, SLCO3A1, AC019254.1, RHBDF1, ENSG00000278995, MIR6511B1, RAB26, ZC3H7A, VPS35L, DCUN1D3, AC005632.6, LINC01567, IL21R,
XPO6, YPEL3, YPEL3-DT, TBC1D10B, SHCBP1, BCAR1, WFDC1, FOXL1, VMO1, ENSG00000280254, ENSG00000279812, KRABD2, AC135178.4, HS3ST3B1, ENSG00000251537, AC005324.5, SMCR5, ENSG00000262074, LOC105371574, AC104564.5, BLMH, RNU6ATAC7P, GGNBP2, SYNRG, AC243585.2,
KRTAP1-3, KRTAP1-1, KRTAP4-3, ACLY, ENSG00000233483, ENSG00000267278, OSBPL7, ENSG00000278863, H3-3B, TBC1D16, ARHGAP28, ENSG00000266441, ROCK1, RIOK3, LINC02958, NEDD4L, ELANE, GAMT, SHD, ENSG00000268564, ENSG00000273654, HOMER3, BNIP3P25, PDCD5, AC008738.1,
ENSG00000269388, LINC01530, ID2, ID2-AS1, LOC105373418, ENSG00000289033, ODC1, ENSG00000257135, LDAH, NCOA1, LOC100271832, ATL2, SLC8A1, COX7A2L, FOXN2, LOC105374593, TET3, RTKN, VAMP5, ST3GAL5, ENSG00000232504, EIF2AK3, RPIA, ENSG00000236255, AC067960.1,
ENSG00000230992, TNFAIP6, AC019197.1, RAPGEF4, AC074286.1, PDE1A, NCKAP1, GLS, MOB4, NBEAL1, FAM240C, MIR103A2, MIR103B2, MIR3193, LOC124904972, ZHX3, ENSG00000232608, AP001046.1, LINC01679, AP001062.1, LSS, MCM3AP-AS1, LRRC74B, ENSG00000206145, ENSG00000290799,
IGLV11-55, ENSG00000291299, OGG1, TGFBR2, WDR6, AC134508.2, LINC01990, ZBTB20, ADCY5, TPRA1, MRPS22, PLOD2, SCHIP1, SEC62, FHL1P1, LOC102724877, ENSG00000225742, AC019103.1, ENSG00000251635, ATP10D, ENSG00000286294, PDGFRA, YTHDC1, FAM47E, FAM47E-STBD1,
SEPTIN11, ENSG00000289586, PLAC8, ARHGAP24, MAPK10, UBE2D3, ENSG00000246560, ENSG00000230671, HSPA4L, INPP4B, ENSG00000245112, LRBA, AC096736.1, ACSL1, ENSG00000249742, FBXL7, CPLANE1, CPLANE1-AS1, ENSG00000249069, TNPO1, ENSG00000249085, LHFPL2, RIOK2, AC008883.3, RN7SKP57,
ATG12, AP3S1, ANCV1RP, DNAJC18, WDR55, PDGFRL2P, ENSG00000249738, AC010291.1, ENSG00000253978, KIAA1191, GMDS, RBM24, ENSG00000287559, ENSG00000288812, ENSG00000219314, LOC105374971, LINC02980, LINC00533, PPP1R18, MDC1, TUBB, FKBP5, C6orf89, ENSG00000204110, CIMIP3,
GUCA1ANB-GUCA1A, SLC29A1, SLC25A6P6, EEF1A1, PKMP3, FYN, FYN-DT, ENSG00000289198, TBPL1, LOC128092253, ENSG00000290029, HIVEP2, SYNE1-AS1, FAM20C, ENSG00000249852, AC092428.1, INMT, INMT-MINDY4, OGDH, CD36, SEMA3D, CASD1, SERPINE1, CAPZA2, IMPDH1,
DENND2A, ENSG00000285904, AGAP3, DDHD2, AC084024.4, ZMAT4, ENSG00000286878, LOC105375924, AZIN1, ENSG00000289653, LRP12, NDRG1, DENND3-AS1, GLIS3, ENSG00000228322, FBXO10, FRMPD1, LOC105376060, LOC124900638, GADD45G, ENSG00000285907, ZNF510, ENSG00000159712, GSN, DAB2IP,
DENRP4, SLC25A25, PNPLA7, SPIN4, DRP2, ARHGEF6, HES4, ENSG00000230415, ICMT, ICMT-DT, EPHB2, PNRC2, EXTL1, SH3BGRL3, HMGN2, TAF12, AL360012.1, RNU11, SYNC, UROD, HECTD3, MAST2, FYB2, SGIP1, LRRC8B,
AL596214.1, F3, ENSG00000288736, INKA2, RNVU1-2, MIR6077, THBS3, ENSG00000289593, USF1, ENSG00000289121, DNM3, MIR199A2, ENSG00000230630, ANGPTL1, TNNI1, AC092800.1, RNU6-89P, ATF3, CDC42BPA, RN7SKP276, FAM89A, AL590483.2, LOC105376387, CACNB2, ARHGAP22,
PPP1R3C, ENSG00000234724, SFRP5, SFXN3, TCF7L2, FAM53B, OR52V1P, COX6CP5, SBF2, ENSG00000254418, AC009656.1, C11orf96, PHF21A, ENSG00000289990, YPEL4, PTGDR2, PPP1R14B, PPP1R14B-AS1, ENSG00000290061, AP001107.3, ENSG00000289560, CD248, ZDHHC24, POLD4, AP003419.2,
AP001271.1, KRTAP5-8, ENSG00000248903, MIR3165, CAPN5, ENSG00000246100, NECTIN1-AS1, AP001360.3, CLMP, SLC6A12, AC005906.2, CD27-AS1, SLC2A14, ENSG00000290484, LINC02449, LINC00612, A2M-AS1, GABARAPL1, BORCS5, LOH12CR2, FAR2-AS1, TNS2, TNS2-AS1, INHBC, LOC124902947,
AC010201.1, ENSG00000245904, LINC02391, ENSG00000205056, IGF1, CHST11, NUAK1, SSH1, AC084018.1, ENSG00000256827, ENSG00000279283, MIR623, NUBPL, ENSG00000257155, KLHL28, TOGARAM1, TIMM9, KIAA0586, HIF1A, ENSG00000258777, PLEKHD1, AL157996.2, ZDHHC22, PTPN21, AL139193.1,
FBLN5, SYNE3-AS1, CINP, TECPR2, AL132712.1, DPH6, DPH6-DT, FSIP1, LOC105370941, ENSG00000259239, CCDC9B, AC126323.3, IMP3, UBE2Q2, CIB2, CPEB1, ENSG00000260836, ENSG00000291028, MEFV, CDIP1, CARHSP1, QPRT, LINC02168, ENSG00000260057, CETP,
HSD11B2, AC009061.1, CENPT, AC099508.1, MLYCD, OSGIN1, GSE1, RNU1-103P, DEF8, DLG4, DNAH2, GAS7, EVPLL, SPECC1, RAB34, ENSG00000264488, KRTAP4-16, KRTAP4-4, KRTAP4-1, KRTAP16-1, UBTF, AC003102.1, ENSG00000288877, RUNDC3A, VEZF1,
ENSG00000280233, TSPOAP1-AS1, Metazoa_SRP, USP32, MRC2, LOC107985020, AC080038.2, SMARCD2, BTBD17, AC011933.4, SMIM5, TIMP2, AC132938.1, AP005264.1, PTPN2, MAPRE2, COSMOC, ATP5F1A, TCF4, AC005909.2, ATP9B, AC011498.3, TRIP10, DOCK6, ZNF700,
ENSG00000267179, COLGALT1, PGPEP1, AC008395.1, ENSG00000267748, SUPT5H, SIX5, ENSG00000268434, SLC1A5, CLEC11A, ZNF211, ENSG00000243491, E2F6, EMILIN1, LTBP1, CCDC88A, AC012368.1, CEP68, LINC02245, LOC105369167, CNRIP1, VAMP8, MIR4435-1, EIF5B, LINC01870,
MRPS9-AS1, AC074099.1, GPD2, GALNT5, LINC02478, SCN9A, HECW2, HSPD1, RFTN2, ALS2, ARPC1BP1, TNS1, ASIC4, LOC105373953, CDC25B, BTBD3-AS1, ZNF133, RIN2, NXT1, AL133343.1, ENSG00000232406, MYL9, TGIF2, TGIF2-RAB5IF, CTSA,
NEURL2, AP001596.1, RCAN1, ENSG00000288711, SLC19A1, AP001476.1, UFD1-AS1, C22orf39, ENSG00000230821, TTC28-AS1, ENSG00000277460, ZNRF3, LIF-AS1, AC034187.1, CAV3, VGLL4, IQSEC1, AC090948.2, ENSG00000231304, CLASP2, ACAA1, LOC105377035, ENSG00000223797, POMGNT2, COL7A1,
HEMK1, AC096920.1, DNAH1, EOGT, ENSG00000244513, NXPE3, ENSG00000214380, MYLK, GATA2, PXYLP1, WWTR1, ERICH6, ERICH6-AS1, LINC00880, MYNN, SKIL, DVL3, THPO, ENSG00000289500, ENSG00000289828, RNA5SP152, ACOX3, AC073840.1, PPM1K, PPM1K-DT,
FAM13A, PPP3CA, PPP3CA-DT, FBXO8, ENSG00000279450, ANKRD33B, LINC02104, CDC20B, GPBP1, ENSG00000289152, MAST4, ZBED3-AS1, LOC124901013, RGMB, FAM174A, FAM174A-DT, AFF4, AFF4-DT, FGF1, ARHGEF37, NSG2, AL512308.1, GMDS-DT, ENSG00000230438, LINC01011,
AL162718.3, PRL, TRIM27, HCG20, PRRT1, ENSG00000229559, TBCC, ABCC10, TJAP1, ENSG00000146147, ZNF451, IRAK1BP1, GRIK2, BEND3, FOXO3, CDK19, ENSG00000237234, FRK, ENSG00000200895, ENSG00000219532, TARID, NHSL1, LINC01625, ENSG00000289045, ARID1B,
AL355297.3, AL445307.1, LOC100533631, COXFA4, AC007029.1, RPL6P21, CRPPA, TSPAN13, HOTAIRM1, ENSG00000276528, CREB5, ENSG00000237004, RP9P, ANLN, MATCAP2, SBDS, EIF4H, AC211433.2, UPK3B, DMTF1, DMTF1-AS1, CDK6, AC093799.1, ZSCAN21, MET,
ENSG00000240579, TSPAN33, AC015987.1, TRBV5-3, TRBV10-1, KCNH2, ENSG00000290095, ENSG00000288985, DMTN, BNIP3L, LOC107986935, AC131254.2, ENSG00000289853, FNTA, SNAI2, ENSG00000288761, ENSG00000253623, RBIS, PARAIL, PIP4P2, AC025370.1, MIR30B, ENSG00000289405, GPR20, CD274,
AL157937.1, SPATA31G1, UNC13B, RNA5SP283, LINC01410, AL512625.3, SLC44A1, PALM2AKAP2, TMEM268, FIBCD1, RALGDS, RXRA, MIR4669, NPDC1, RAB9A, ENSG00000238123, NDUFB11, RBM10, ZNF182, SPACA5, PHKA1, LAGE3, KLHL21, ENSG00000270330, ENSG00000215720,
ECE1, AC092265.1, AC114489.1, YRDC, C1orf122, AL035404.2, ELOVL1, ENSG00000288772, CDKN2C, ENSG00000290102, TTC39A, ACOT11, NFIA-AS2, SH3GLB1, CLCA4-AS1, LMO4, DIPK1A, ENSG00000289544, CNN3, AC099567.1, ENSG00000228453, RNVU1-6, ENSG00000233396, AC239799.2, LOC124904613,
S100A6, SLC39A1, CREB3L4, AL358472.3, GPR37L1, EIF2D, C1orf74, KCTD3, WDR26, ABCB10, LINC00184, CCDC3, ENSG00000279819, ACBD5, CXCL12, ANK3, ARID5B, MYPN, ATOH7, BMS1P4-AGAP5, GLUD1P3, BMS1P4, ENSG00000290737, BMPR1A, AC067750.1,
GPAM, AL731577.1, CALY, MIR210, MIR210HG, PIDD1, KRTAP5-4, OSBPL5, MRGPRE, TRIM3, DENND2B, DEPDC7, MAPK8IP1, ZFP91, ENSG00000255073, ENSG00000279243, AP000769.6, MALAT1, GSTP1, ALDH3B1, KRTAP5-7, RAB30, BIRC2, ENSG00000288833, TMEM123,
LOC101928535, GUCY1A2, SLN, FXYD2, ENSG00000289391, ST3GAL4, ATF7IP, LDHB, ENSG00000285854, ABCC9, CMAS, KLHL42, MANSC4, LRRK2, LINC01779, YAF2, PPHLN1, ASIC1, LETMD1, IGFBP6, ENSG00000285692, CD63-AS1, COXFA4L2, CTDSP2, LOC102724680,
ENSG00000279939, ATP2B1, ATP2B1-AS1, PLXNC1, SLC41A2, POLR3B, MTERF2, ABTB3, AC007637.1, ENSG00000280426, HSPB8, MLEC, BCL7A, MTCO3P2, SLC46A3, ENSG00000122043, HSPH1, PCDH9, DOCK9, LIG4, PRECSIT, ENSG00000260910, NDRG2, SLC7A7, EFS,
ENSG00000157306, FITM1, SPTSSA, ARF6, ZBTB25, ZBTB1, AL139022.2, ENSG00000287385, TGFB3, CALM1, GPR68, OTUD7A, ENSG00000175779, RNF111, VPS13C, ENSG00000259251, AC115102.1, ENSG00000291212, MRPS11, HDDC3, MAPK8IP3, AL031710.2, MAPK8IP3-AS1, AC005606.1, CCNF,
TEDC2-AS1, NAA60, ENSG00000263212, TFAP4, GLIS2-AS1, AC138932.5, ENSG00000260012, ABCC11, LOC105371240, AC018552.3, VAC14, GLG1, AC092275.1, AC134312.1, ENSG00000289563, ANKRD11-DT, LOC101927839, PITPNM3, GABARAP, ENSG00000279641, BORCS6, B9D1, AC124066.1, RNF112, LOC101929494,
KRTAP4-5, ENSG00000278954, MPP2, SPAG9, AC015813.1, HEATR6, ENSG00000267416, PLEKHM1P1, ENSG00000291117, ARSG, PRKAR1A, TRIM65, AC087289.2, AC127496.5, ENSG00000289913, FAAP100, AFG3L2, PRELID3A, HMSD, LOC100418959, SHC2, MBD3, ICAM4, PDE4A, KEAP1,
KANK2, ZNF491, AC008543.5, CIST1, AC020912.1, ENSG00000288731, ENSG00000289246, NKPD1, MIR3190, MIR3191, MYBPC2, SPACA6, HAS1, ZNF321P, SMC6, OSR1, ENSG00000226523, PSME4, ACYP2, RTN4, VPS54, NAGK, AC007881.3, AC062037.3, GGCX,
FAHD2A, AC017002.6, ENSG00000228721, ALDH7A1P2, CHN1, ZNF804A, LOC105373780, STRADB, TRAK2, ENSG00000225216, TMBIM1, NRSN2, TRIB3, NSFL1C, AL354824.1, ID1, ENSG00000289875, RBM39, ENSG00000289872, EPB41L1, ENSG00000289848, ENSG00000289895, GNAS, C20orf204, KRTAP10-12,
CECR3, CRKL, ENSG00000271138, MIR3199-1, MIR3199-2, RNF215, PVALB, Z82243.1, AL008718.2, GALNT15, ENSG00000232455, SETD2, ENSG00000227398, DALRD3, C3orf62, BSN, BSN-DT, GNAI2, WNT5A, VGLL3, TMEM45A, TAGLN3, SRPRB, AC080128.2, PPM1L,
ENSG00000260572, ENSG00000240704, ZDHHC1P1, STX18-IT1, AC105345.1, FAM86KP, AC034139.1, NFKB1, AF213884.3, CYP2U1-AS1, HADH, USP38, USP38-DT, TMA16, ENSG00000248949, MARCHF6-DT, MYO10, GOLPH3, ENSG00000272086, EGFLAM-AS2, ENSG00000251131, ARSB, FBXL17, ENSG00000286503, ENSG00000272523,
ENSG00000289260, PJA2, MCC, KCNN2, TRIM36, ALDH7A1, PITX1-AS1, CTNNA1, LRRTM2, SIL1, HARS2, HARS1, AC005740.4, MIR378A, CAMK2A, ENSG00000253852, SPARC, CLTB, DBN1, MAML1, MGAT1, FOXF2, SMIM13, NOL7, ENSG00000261071,
MCUR1-AS1, RIPOR2, ZSCAN26, ENSG00000276302, ZSCAN31, ENSG00000289467, ENSG00000290051, NRM, HLA-DMA, ENSG00000248993, UBR2, CNPY3, ENSG00000287825, COL12A1, PNISR, ENSG00000228506, ENSG00000272476, RWDD1, ENSG00000289304, CEP85L, AL355881.1, AKAP12, LINC02901, RPS6KA2, MMD2,
RN7SL556P, GRID2IP, ENSG00000273252, RPA3, IL6, IL6-AS1, LINC03013, ZNF138, AC073210.3, SBDSP1, BAZ1B, ENSG00000289059, CYP51A1, CYP51A1-AS1, TMEM130, LRRC17, SRPK2, LAMB1, ENSG00000004866, TRBV5-7, LOC155060, CDK5, SLC4A2, AF131215.2, RPL17P29,
AC124067.1, AC064807.2, RPL34P18, LAPTM4B, ENSG00000253669, RCL1, FREM1, KIF24, ATOSB, SPAAR, RNF38, ADGRF5P1, TRPM6, LINC02843, MIRLET7A1HG, SEC61B, ALG2, AL359182.1, KLF4, GPR21, GAPVD1, TCEANC, AR, MBNL3, ZFY,
CEP104, DFFB, HES2, NOL9, TAS1R1, KIAA2013, LUZP1, PAFAH2, ENSG00000289452, COL16A1, ZMYM4, CLSPN, SF3A3, DYNLT4, BTBD19, ENSG00000290041, PCSK9, AK5, ENSG00000240520, RPF1, GFI1, SORT1, LAMTOR5-AS1, MAN1A2, RNVU1-4,
ENSG00000244619, ARNT, MINDY1, ADAR, ARHGEF2, ARHGEF2-AS1, ENSG00000288835, FCRLA, UAP1, STYXL2, GPR161, RO60, UCHL5, CSRP1, ZNF692, ZNF692-DT, PHYH, KIAA1217, AL359532.1, CHAT, SLC18A3, ADO, DNAJC12, LRRC20, ADK,
AP3M1, AL512662.2, LIPA, ARMH3, NFKB2, PWWP2B, APBB1, PPFIBP2, GTF2H1, NAV2, HIPK3, PSMC3, ENSG00000254780, CLP1, FAM111A, FAM111A-DT, LOC100422399, ENSG00000285388, LINC02723, CAPN1, CAPN1-AS1, ENSG00000289883, DPP3, ENSG00000255517, RAD9A,
C11orf24, LOC105369363, AP003717.4, MYO7A, SC5D, NRIP2, CD9, IFFO1, SLC2A3, AC008250.2, RASSF8, PPFIBP1, SLC38A4-AS1, GDF11, ERBB3, BAZ2A, SLC16A7, CAND1, SLC17A8, ALDH1L2, ANKRD13A, CFAP73, AC009731.1, TAOK3, CLIP1,
ENSG00000289831, ZNF26, HMGB1, AL161714.1, ENSG00000176124, AL136442.1, GPC6, AL354811.1, TEP1, RN7SL650P, BCL2L2, PPP1R3E, MIR4307HG, ENSG00000286479, NPAS3, GNPNAT1, GNPNAT1-DT, AL161757.5, MIR1260A, ENSG00000258675, FLRT2-AS1, ENSG00000287111, MIR154, ADSS1, SLC12A6,
SPPL2A, ANXA2, RORA, AC009560.1, USP3, C15orf61, IQCH-AS1, ENSG00000290667, MRPL46, ANTKMT, CARHSP1-DT, SOCS1, LITAF, MVP, ENSG00000238045, MIR762HG, MIR4519, ADCY7, AKTIP, ENSG00000263126, CTRB1, CMIP, ENSG00000224888, MYBBP1A, MIR548H3,
PMP22, AC020558.2, TRAF4, AC010761.2, AC004223.2, SLFN11, KRTAP4-8, ENSG00000248807, VAT1, GRN, RNF126P1, MIR4737, LIMD2, ENSG00000279369, ERN1, ENSG00000289957, SSTR2, ENSG00000264860, TTYH2, MGC16275, NPLOC4, P4HB, ENSG00000266575, ENSG00000262001, VAPA,
AC090409.1, AC100843.1, DOK6, SPPL2B, LSM7, RAB3D, OR1AB1P, KLF2-DT, GDF15, ELL, ZNF431, CEBPG, WTIP, PSMD8, COQ8B, DMPK, FUZ, TSEN34, KMT5C, AC020922.4, ZNF580, PXDN, DDX1, OST4, TRIM54,
LINC01460, ENSG00000119812, TTC7A, MCFD2, AC073283.2, B3GNT2, SPRED2, AC007881.2, SPR, ZNF892, ENSG00000289370, TBC1D8, TBC1D8-AS1, SULT1C4, AC005042.2, MARCHF7, AC009961.1, TBR1, FIGN, NFE2L2, OSBPL6, LINC01827, DNAH7, COQ10B, ABCB6,
OBSL1, GIGYF2, DGKD, GPC1, FAM110A, ENSG00000182621, AL049794.2, RPL17P1, CYP24A1, LSM14B, ENSG00000237687, MORC3, AP000692.2, VPS26C, AP001412.1, AC007731.3, GAL3ST1, Z82244.2, SUN2, NPTXR, ARFGAP3, UPK3A, ATXN10, TTLL3, RAF1,
RN7SKP58, SS18L2, SEC22C, ENSG00000289558, TREX1, ACTL11P, SEMA3B, ENSG00000232352, EIF4E3, PDZRN3, ENSG00000278934, IGSF11, ENSG00000244286, CPB1, LINC01487, LINC01322, GOLIM4, PLD1, MAP6D1, FAM131A, C3orf70, TNIP2, NOP14, GRK4, HTT,
CCDC149, LIMCH1, SGCB, CXCL11, SEC31A, ENSG00000251523, RN7SL275P, PRSS12, LOC124900187, SMAD1, ARHGAP10, FBXW7, ASB5, AGA-DT, WWC2-AS1, UFSP2, CFAP96, AC107050.1, LRRC14B, ISL1-DT, ARHGEF28, CERT1, GPR150, ERAP1, RGMB-AS1,
APBB3, SLC35A4, MIR6831, PCYOX1L, ENSG00000253618, ARSI, CPEB4, MXD3, AC106795.5, ZNF354C, RIPK1, ENSG00000272277, BTN2A2, ATP6V1G2, ATP6V1G2-DDX39B, MDGA1, CUL7, RUNX2, ENSG00000271857, NANOGP3, ENSG00000231441, OGFRL1, CD109, CD109-AS1, PGM3,
RWDD2A, SOBP, SEC63, TPD52L1, ABRACL, UTRN, ZBTB2, DBNL, ENSG00000288746, CCM2, TMEM248, AUTS2, LIMK1, AKAP9, CYREN, AC083862.3, TMEM178B, ZYX, FAM131B-AS2, MIR6892, ZNF775, PRAG1, ENSG00000284724, LZTS1, DPYSL2,
EXTL3, EXTL3-AS1, LYN, PDE7A, ENSG00000272192, NECAB1, ENSG00000202360, EBAG9, EBAG9UORF, TNFRSF11B, CCN3, MYC, MAFA, MROH1, AL512643.2, CDKN2A, CDKN2B-AS1, AL449423.1, CAAP1, SLC25A51, IDNK, LINC02872, SECISBP2, AL354861.3, NR4A3,
RAD23B, LRRC37A5P, AL513122.2, ENSG00000204055, NCS1, ENSG00000289000, RN7SL328P, SARDH, ENSG00000198454, ARSF, ARHGAP6, AL645608.7, DVL1, NADK, CAMK2N1, ENSG00000289402, ENSG00000289014, ZFP69B, ZFP69B-DT, FOXJ3, PLPP3, ITGB3BP, EFCAB7, SLC71A1, ENSG00000288826,
TAF13, SARS1, PSRC1, DDX20, LOC101928718, LOC112268234, SEC22B, NUDT17, AL162591.2, APOBEC4, PTGS2, ENSG00000273129, RPL34P6, LMOD1, ENSG00000228288, AC098934.4, TMCC2, ENSG00000237980, TGFB2, ENSG00000232480, ENAH, SRP9, EPHX1, LINC01703, GJC2,
TRIM67, ENSG00000289057, IRF2BP2, FMN2, LINC02774, ZNF672, PRPF18, ZNF438, NCOA4, BMS1P1, RNU6-1250P, HNRNPH3, PBLD, PLA2G12B, AL133481.3, MINPP1, ENSG00000286445, STAMBPL1, TBC1D12, MARVELD1, CALHM2, HTRA1, ENSG00000285955, IKZF5, ACADSB,
SLC25A22, PANO1, KRTAP5-3, KRTAP5-6, PRADX, MISFA, CAT, LDLRAD3, CRY2, PTPRJ, MIR130AHG, MIR130A, SELENOH, ENSG00000254732, TMEM109, TMEM109-DT, FADS2, FADS1, UQCC3, SLC3A2, BATF2, RIN1, B4GAT1, B4GAT1-DT, PC,
TCIRG1, KMT5B, UCP2, ENSG00000255136, TPBGL, PRSS23, FDX1, ENSG00000256717, USP2-AS1, GRIK4, FYRD1, KIRREL3, PRDM10, ADAMTS8, VPS26B, NCAPD3, THYN1, ACAD8, FBXL14, MLF2, GPR162, CDCA3, USP5, CREBL2, DERA,
C2CD5, ENSG00000250166, AC022509.4, SCAF11, ENSG00000289046, TUBA1A, NCKAP5L, BCDIN3D-AS1, TMT1A, ENSG00000289695, R3HDM2, AGAP2-AS1, RXYLT1-AS1, AC020611.2, TMBIM4, ENSG00000228144, BBS10, WSB2, LINC02985, ENSG00000255972, SNRNP35, AC138466.1, LINC02361, SACS, UBL3,
FRY, ENSG00000229473, GPR180, CLYBL, ERCC5, DAD1, PRKD1, CLEC14A, LOC112268136, RPS29, LRR1, SOS2, GMFB, RHOJ, POMT2, GSTZ1, DGLUCY, BDKRB1, EVL, AL163974.1, PACS2, FAN1, KLF13, FMN1, C15orf62
